FAR2
Homo sapiens, Enrichr library BioPlex 2017

Set type: proteins that physically interact with the named protein or belong to its complex
Resource: http://bioplex.hms.harvard.edu/

Genes (10):
- ATP2B2 (ATPase plasma membrane Ca2+ transporting 2)
- B3GNT1
- CHRNA3 (cholinergic receptor nicotinic alpha 3 subunit)
- GRPR (gastrin releasing peptide receptor)
- PCDHGB1 (protocadherin gamma subfamily B, 1)
- PEX19 (peroxisomal biogenesis factor 19)
- SCN3B (sodium voltage-gated channel beta subunit 3)
- SLC39A12 (solute carrier family 39 member 12)
- SLC39A4 (solute carrier family 39 member 4)
- VNN2 (vanin 2)
